Organism: Homo sapiens
Source: Harmonizome dataset DisGeNET Gene-Phenotype Associations
Set type: phenotype
Association: gene-phenotype associations curated from genetic association studies
Measurement: genetic association by data aggregation from genome-wide association and other genetic association studies

Genes (90):
- ACHE (acetylcholinesterase (Yt blood group))
- CLCN1 (chloride voltage-gated channel 1)
- RNASEH2B (ribonuclease H2 subunit B)
- PPARG (peroxisome proliferator activated receptor gamma)
- LDHA (lactate dehydrogenase A)
- CRYAB (crystallin alpha B)
- LIMS1 (LIM zinc finger domain containing 1)
- ACTB (actin beta)
- CYBB (cytochrome b-245 beta chain)
- GBA1 (glucosylceramidase beta 1)
- PRKAR1B (protein kinase cAMP-dependent type I regulatory subunit beta)
- SLC6A5 (solute carrier family 6 member 5)
- MSTN (myostatin)
- SCN4A (sodium voltage-gated channel alpha subunit 4)
- PANK2 (pantothenate kinase 2)
- DYM (dymeclin)
- KCNJ18 (potassium inwardly rectifying channel subfamily J member 18)
- LRRK2 (leucine rich repeat kinase 2)
- KLHL41 (kelch like family member 41)
- ESR1 (estrogen receptor 1)
- NEB (nebulin)
- KMT2B (lysine methyltransferase 2B)
- LOX (lysyl oxidase)
- COL2A1 (collagen type II alpha 1 chain)
- SLC2A1 (solute carrier family 2 member 1)
- POLG (DNA polymerase gamma, catalytic subunit)
- KCNA1 (potassium voltage-gated channel subfamily A member 1)
- GDF5 (growth differentiation factor 5)
- SAMHD1 (SAM and HD domain containing deoxynucleoside triphosphate triphosphohydrolase 1)
- LBR (lamin B receptor)
- GLRB (glycine receptor beta)
- MYO5A (myosin VA)
- CAV1 (caveolin 1)
- STIM1 (stromal interaction molecule 1)
- INPP5K (inositol polyphosphate-5-phosphatase K)
- VTN (vitronectin)
- TTN (titin)
- ACTA1 (actin alpha 1, skeletal muscle)
- MYOT (myotilin)
- CLC (Charcot-Leyden crystal galectin)
- SHH (sonic hedgehog signaling molecule)
- TK2 (thymidine kinase 2)
- TREX1 (three prime repair exonuclease 1)
- WWTR1 (WW domain containing transcription regulator 1)
- ATP2A1 (ATPase sarcoplasmic/endoplasmic reticulum Ca2+ transporting 1)
- PDSS1 (decaprenyl diphosphate synthase subunit 1)
- ACADL (acyl-CoA dehydrogenase long chain)
- CPT2 (carnitine palmitoyltransferase 2)
- ACADVL (acyl-CoA dehydrogenase very long chain)
- GLRA1 (glycine receptor alpha 1)
- HINT1 (histidine triad nucleotide binding protein 1)
- KAT6A (lysine acetyltransferase 6A)
- SIL1 (SIL1 nucleotide exchange factor)
- KRAS (KRas proto-oncogene, GTPase)
- LMBR1 (limb development membrane protein 1)
- GABRA3 (gamma-aminobutyric acid type A receptor subunit alpha3)
- AGPAT2 (1-acylglycerol-3-phosphate O-acyltransferase 2)
- DESI1 (desumoylating isopeptidase 1)
- CAVIN1 (caveolae associated protein 1)
- TPM2 (tropomyosin 2)
- FOS (Fos proto-oncogene, AP-1 transcription factor subunit)
- CACNA1S (calcium voltage-gated channel subunit alpha1 S)
- RNASEH2C (ribonuclease H2 subunit C)
- REEP2 (receptor accessory protein 2)
- TOR1A (torsin family 1 member A)
- DHCR24 (24-dehydrocholesterol reductase)
- TPM3 (tropomyosin 3)
- KIF11 (kinesin family member 11)
- RNASEH2A (ribonuclease H2 subunit A)
- ANO5 (anoctamin 5)
- ROM1 (retinal outer segment membrane protein 1)
- IFIH1 (interferon induced with helicase C domain 1)
- ATAD1 (ATPase family AAA domain containing 1)
- GAD2 (glutamate decarboxylase 2)
- BSCL2 (BSCL2 lipid droplet biogenesis associated, seipin)
- LMNA (lamin A/C)
- GPHN (gephyrin)
- ARX (aristaless related homeobox)
- COL5A1 (collagen type V alpha 1 chain)
- DRC2 (dynein regulatory complex subunit 2)
- ADAR (adenosine deaminase RNA specific)
- MYPN (myopalladin)
- SLC35G1 (solute carrier family 35 member G1)
- KBTBD13 (kelch repeat and BTB domain containing 13)
- TNFRSF1A (TNF receptor superfamily member 1A)
- RYR1 (ryanodine receptor 1)
- FBLN2 (fibulin 2)
- ACTN3 (actinin alpha 3)
- CTNNB1 (catenin beta 1)
- FGFR1 (fibroblast growth factor receptor 1)

Gene list: Muscular Stiffness
Link: https://www.disgenet.org/browser/0/1/0/C0221170
